GO Molecular Function Annotations 2023
Organism: Homo sapiens
Source: Harmonizome
curated annotations of genes with molecular functions

CYP27B1 (lithocholic acid binding; Interacting selectively and non-covalently with lithocholic acid. (Gene Ontology, GO_1902121))
FADS1 (acyl-CoA delta5-desaturase activity)
CYP21A2 (17-hydroxyprogesterone 21-hydroxylase activity)
APEX1, ENPP1, ENPP2, ENPP3 (phosphodiesterase I activity; Catalysis of the sequential hydrolytic removal of 5'-nucleotides from the 3'-hydroxy termini of 3'-hydroxy-terminated oligonucleotides. (Gene Ontology, GO_0004528))
GARS1, NUDT2 (bis(5'-nucleosyl)-tetraphosphatase (asymmetrical) activity; Catalysis of the reaction: P(1),P(4)-bis(5'-nucleosyl)tetraphosphate + H2O = NTP + NMP. Acts on bis(5'-guanosyl)-, bis(5'-xanthosyl)-, bis(5'-adenosyl)- and bis(5'-uridyl)-tetraphosphate. (Gene Ontology, GO_0004081))
FARS2, FARSA, FARSB, LRRC47 (phenylalanine-tRNA ligase activity; Catalysis of the reaction: ATP + L-phenylalanine + tRNA(Phe) = AMP + diphosphate + L-phenylalanyl-tRNA(Phe). (Gene Ontology, GO_0004826))
GLUL, LGSN (ammonia ligase activity; Catalysis of the ligation of ammonia (NH3) to another substance via a carbon-nitrogen bond with concomitant breakage of a diphosphate linkage, usually in a nucleoside triphosphate. (Gene Ontology, GO_0016211))
GMPS (GMP synthase (glutamine-hydrolyzing) activity; Catalysis of the reaction: ATP + xanthosine 5'-phosphate + L-glutamine + H2O = AMP + diphosphate + GMP + L-glutamate. (Gene Ontology, GO_0003922))
AANAT (aralkylamine N-acetyltransferase activity; Catalysis of the reaction: acetyl-CoA + an aralkylamine = CoA + an N-acetylaralkylamine. (Gene Ontology, GO_0004059))
MLXIPL (carbohydrate response element binding; Interacting selectively and non-covalently with the carbohydrate response element (ChoRE) found in the promoters of genes whose expression is regulated in response to carbohydrates, such as the triglyceride synthesis genes. (Gene Ontology, GO_0035538))
ACACA, ACACB (acetyl-CoA carboxylase activity; Catalysis of the reaction: ATP + acetyl-CoA + HCO3- = ADP + phosphate + malonyl-CoA. (Gene Ontology, GO_0003989))
FMO1, FMO2, FMO3, FMO4, FMO5, FMO6P (N,N-dimethylaniline monooxygenase activity; Catalysis of the reaction: N,N-dimethylaniline + NADPH + H+ + O2 = N,N-dimethylaniline N-oxide + NADP+ + H2O. (Gene Ontology, GO_0004499))
LFNG, MFNG, RFNG (O-fucosylpeptide 3-beta-N-acetylglucosaminyltransferase activity; Catalysis of the transfer of a beta-D-GlcNAc residue from UDP-D-GlcNAc to the fucose residue of a fucosylated protein acceptor. (Gene Ontology, GO_0033829))
FOXP3, GATA6, MAPK14, SPI1 (NFAT protein binding; Interacting selectively and non-covalently with NFAT (nuclear factor of activated T cells) proteins, a family of transcription factors. NFAT proteins have crucial roles in the development and function of the immune system. (Gene Ontology, GO_0051525))
LEMD3, RBM23, RBM39 (U1 snRNP binding)
TGM2 (peptide histaminyltransferase activity)
UROC1 (urocanate hydratase activity; Catalysis of the reaction: 4-imidazolone-5-propanoate + H(+) = trans-urocanate + H(2)O. (Gene Ontology, GO_0016153))
MCCC1 (biotin carboxylase activity; Catalysis of the reaction: ATP + biotin-carboxyl-carrier protein + CO2 = ADP + phosphate + carboxybiotin-carboxyl-carrier protein. (Gene Ontology, GO_0004075))
FCGR2B, FCGR3A (low-affinity IgG receptor activity)
PCBD1, PCBD2 (4-alpha-hydroxytetrahydrobiopterin dehydratase activity; Catalysis of the reaction: (6R)-6-(L-erythro-1,2-dihydroxypropyl)-5,6,7,8-tetrahydro-4a-hydroxypterin = (6R)-6-(L-erythro-1,2-dihydroxypropyl)-7,8-dihydro-6H-pterin + H(2)O. (Gene Ontology, GO_0008124))
TRMT10A (tRNA (guanine(9)-N(1))-methyltransferase activity)
TTLL3, TTLL8 (protein-glycine ligase activity, initiating; Catalysis of the posttranslational transfer of a glycine residue to the gamma-carboxyl group(s) of one or more specific glutamate residues on a target protein. (Gene Ontology, GO_0070736))
ABL1, NMNAT1, NMNAT2, NMNAT3 (nicotinate-nucleotide adenylyltransferase activity; Catalysis of the reaction: ATP + nicotinate ribonucleotide = diphosphate + deamido-NAD+. (Gene Ontology, GO_0004515))
CLIC6 (D2 dopamine receptor binding; Interacting selectively and non-covalently with a D2 dopamine receptor. (Gene Ontology, GO_0031749))
ACE, TPP1, TPP2 (tripeptidyl-peptidase activity; Catalysis of the release of an N-terminal tripeptide from a polypeptide. (Gene Ontology, GO_0008240))
NUDT5, NUDT9 (ADP-sugar diphosphatase activity; Catalysis of the reaction: ADP-sugar + H2O = AMP + sugar 1-phosphate. (Gene Ontology, GO_0019144))
GNPAT (glycerone-phosphate O-acyltransferase activity; Catalysis of the reaction: acyl-CoA + glycerone phosphate = 1-acylglycerone 3-phosphate + CoA. (Gene Ontology, GO_0016287))
ATG4A, ATG4B (Atg8-specific peptidase activity)
CYP39A1 (steroid 7-alpha-hydroxylase activity; Catalysis of the reaction: a steroid + donor-H2 + O2 = 7-alpha-hydroxysteroid + H2O. (Gene Ontology, GO_0008387))
CTH (cystathionine gamma-lyase activity; Catalysis of the reaction: L-cystathionine + H2O = 2-oxobutanoate + L-cysteine + NH4+. (Gene Ontology, GO_0004123))
